TG(20:4(5Z,8Z,11Z,14Z)/20:4(8Z,11Z,14Z,17Z)/20:4(5Z,8Z,11Z,14Z))
Homo sapiens, Harmonizome dataset HMDB Metabolites of Enzymes

Link: http://www.hmdb.ca/metabolites/HMDB54287
Set type: metabolite
Association: protein-metabolite associations by manual literature curation
Measurement: association by literature curation

Genes (34):
- LIPE (lipase E, hormone sensitive type)
- P4HB (prolyl 4-hydroxylase subunit beta)
- LIPF (lipase F, gastric type)
- DGAT1 (diacylglycerol O-acyltransferase 1)
- APOC3 (apolipoprotein C3)
- DGAT2 (diacylglycerol O-acyltransferase 2)
- PNPLA3 (patatin like domain 3, 1-acylglycerol-3-phosphate O-acyltransferase)
- CD36 (CD36 molecule (CD36 blood group))
- LIPA (lipase A, lysosomal acid type)
- CES1 (carboxylesterase 1)
- PNLIP (pancreatic lipase)
- MOGAT3 (monoacylglycerol O-acyltransferase 3)
- LPL (lipoprotein lipase)
- PNLIPRP2 (pancreatic lipase related protein 2 (gene/pseudogene))
- MOGAT2 (monoacylglycerol O-acyltransferase 2)
- CETP (cholesteryl ester transfer protein)
- CPT2 (carnitine palmitoyltransferase 2)
- LIPG (lipase G, endothelial type)
- MTTP (microsomal triglyceride transfer protein)
- PNLIPRP1 (pancreatic lipase related protein 1)
- PLB1 (phospholipase B1)
- APOB (apolipoprotein B)
- MGLL (monoglyceride lipase)
- CEL (carboxyl ester lipase)
- SLC27A1 (solute carrier family 27 member 1)
- MOGAT1 (monoacylglycerol O-acyltransferase 1)
- APOE (apolipoprotein E)
- LIPC (lipase C, hepatic type)
- APOA4 (apolipoprotein A4)
- PNPLA4 (patatin like domain 4, phospholipase and triacylglycerol lipase)
- CPT1B (carnitine palmitoyltransferase 1B)
- CPT1A (carnitine palmitoyltransferase 1A)
- APOA1 (apolipoprotein A1)
- APOA5 (apolipoprotein A5)
